adrenal gland (part 2 of 3)
Rattus norvegicus, TISSUES (Jensen lab), experiments channel; confidence from 1 to 5

Either of a pair of complex endocrine organs near the anterior medial border of the kidney consisting of a mesodermal cortex that produces glucocorticoid, mineralocorticoid, and androgenic hormones and an ectodermal medulla that produces epinephrine and norepinephrine.

Identifier: BTO:0000047
Parent terms: is a endocrine gland; is a viscus
Aspect: BrendaTissueOBO

Genes annotated directly: confidence 1, BodyMap, continued:
Dph5, Dph6, Dph7, Dpm1, Dpm2, Dpp3, Dpp4, Dpp6, Dpp7, Dpp9, Dpt, Dpy19l1, Dpy19l3, Dpy19l4, Dpysl3, Dqx1, Dram2, Drosha, Drp2, Dsc2, Dse, Dsel, Dstyk, Dtd1, Dtd2,
Dtnbp1, Dtwd1, Dtx3, Dtymk, Dus1l, Dus2, Dus3l, Dusp1, Dusp10, Dusp12, Dusp14, Dusp15, Dusp16, Dusp3, Dusp4, Dusp6, Dusp7, Dut, Dvl1, Dvl2, Dxo, Dym, Dync1li1, Dync2h1, Dync2i1,
Dync2li1, Dynlt1, Dynlt2b, Dyrk1b, Dyrk2, Dysf, Dzip3, E2f4, E2f5, E2f6, E4f1, E9PSU5_RAT, Eaf1, Ears2, Ebag9, Ebf1, Ebf2, Ebp, Ebpl, Ecd, Echdc2, Ecm1, Edc3, Edc4, Edem2,
Edem3, Ednrb, Edrf1, Eea1, Eed, Eef1akmt1, Eef1akmt2, Eef1e1, Eef2k, Eefsec, Eeig1, Eeig2, Efcab14, Efcab7, Efemp1, Efemp2, Efhd1, Efhd2, Efl1, Efnb1, Efnb2, Eftud2, Egflam, Egln1, Ehbp1,
Ehd3, Ehd4, Ehhadh, Ehmt1, Eif1ad, Eif1b, Eif2a, Eif2ak2, Eif2ak3, Eif2ak4, Eif2b1, Eif2b2, Eif2b3, Eif2b4, Eif2b5, Eif2d, Eif4e2, Eif4e3, Eif4enif1, Eif4g1, Eif4g3, Eif5b, Eipr1, Elac1, Elac2,
Elf1, Elf2, Elf4, Elk1, Elk3, Elk4, Ell, Ell2, Elmo2, Elmo3, Elmod2, Elmod3, Eloc, Elof1, Elovl1, Elovl6, Elp2, Elp4-ps1, Elp5, Elp6, Emc1, Emc10, Emc2, Emc4, Emc6,
Emc8, Eme2, Emg1, Eml1, Eml2, Eml3, Eml4, Eml5, Emp1, Emsy, Enc1, Endog, Endov, Eng, Eno3, Enoph1, Enox1, Enpp4, Enpp5, ENSRNOP00000048585, ENSRNOP00000053070, ENSRNOP00000064495, Entpd1, Entpd6, Entr1,
Eny2, Eogt, Eola1, Ep300, Ep400, Epas1, Epb41l2, Epb41l5, Epc1, Epc2, Epha2, Ephb4, Ephb6, Ephx1, Ephx2, Epm2a, Eps15l1, Eps8, Eral1, Erc1, Ercc1, Ercc2, Ercc3, Ercc5, Ercc6,
Ercc8, Erg, Erg28, Ergic1, Eri1, Eri2, Eri3, Erich1, Erlin1, Erlin2, Ermard, Ern1, Ero1a, Ero1b, Esam, Esco1, Esf1, Esm1, Esr1, Esrra, Ess2, Etaa1, Etfbkmt, Ethe1, Etl4,
Etnk2, Ets1, Etv1, Etv3, Etv5, Etv6, Eva1b, Evi2a, Evi2b, Evi5, Exd2, Exoc1, Exoc3, Exoc3l1, Exoc3l2, Exoc4, Exoc5, Exoc6, Exoc8, Exosc1, Exosc10, Exosc2, Exosc3, Exosc4, Exosc5,
Exosc8, Exosc9, Ext1, Ext2, Extl3, Eya3, Eya4, Ezh1, Ezh2, Ezr, F13a1, F1LT30_RAT, F1LT46_RAT, F1LTD4_RAT, F1LUJ0_RAT, F1LVK8_RAT, F1LWK7_RAT, F1M405_RAT, F1M556_RAT, F1M5G7_RAT, F1M6K3_RAT, F1M711_RAT, F1M7L9_RAT, F1MA00_RAT, F2rl2,
F3, F7EUP0_RAT, F7F9J5_RAT, F7FDC8_RAT, F7FKF2_RAT, F8, F8a1, Faap100, Faap20, Fabp1, Fabp5, Fabp6, Fads3, Faf2, Fah, Fahd1, Fahd2a, Fam107b, Fam110b, Fam110c, Fam117b, Fam133b, Fam135a, Fam13a, Fam13c,
Fam149a, Fam149b1, Fam151a, Fam151b, Fam162a, Fam163a, Fam167b, Fam168a, Fam169b, Fam171a1, Fam174a, Fam174c, Fam177a1, Fam185a, Fam193a, Fam193b, Fam199x, Fam204a, Fam20a, Fam20c, Fam216a, Fam219a, Fam220a, Fam222a, Fam222b,
Fam234b, Fam241b, Fam32a, Fam43a, Fam53a, Fam53c, Fam76a, Fam76b, Fam89b, Fam8a1, Fam98a, Fam98c, Fance, Fancl, Far1, Far2, Farp2, Farsa, Farsb, Fastk, Fastkd1, Fastkd2, Fastkd3, Fat4, Faxdc2,
Fbf1, Fbl, Fbln5, Fbn1, Fbrs, Fbrsl1, Fbxl12, Fbxl17, Fbxl19, Fbxl20, Fbxl4, Fbxl6, Fbxo11, Fbxo22, Fbxo25, Fbxo28, Fbxo30, Fbxo31, Fbxo32, Fbxo33, Fbxo34, Fbxo38, Fbxo4, Fbxo42, Fbxo44,
Fbxo46, Fbxo8, Fbxo9, Fbxw11, Fbxw17, Fbxw2, Fbxw4, Fbxw5, Fbxw7, Fbxw8, Fbxw9, Fcer1g, Fcgr1a, Fcgr3a, Fcho2, Fchsd2, Fcna, Fdft1, Fdps, Fdx2, Fdxacb1, Fech, Fem1a, Fem1c, Fen1,
Fer, Fermt3, Fez2, Fgd5, Fgf13, Fgf7, Fgfr1, Fgfr1op2, Fgfrl1, Fggy, Fgl2, Fhip1b, Fhip2a, Fhip2b, Fhl1, Fhl2, Fibp, Fig4, Filip1, Filip1l, Fitm2, Fiz1, Fkbp10, Fkbp14, Fkbp15,
Fkbp2, Fkbp5, Fkbp7, Fkbpl, Fktn, Flad1, Flcn, Fli1, Flnb, Flot1, Flrt2, Flt1, Flt4, Flvcr1, Flvcr2, Flywch1, Fmc1, Fmo3, Fmo5, Fn1, Fn3krp, Fnbp1, Fnbp4, Fndc3b, Fnip1,
Fnip2, Fntb, Focad, Folr1, Folr2, Foxj2, Foxk1, Foxk2, Foxn2, Foxn3, Foxo1, Foxo3, Foxo4, Foxo6, Foxp1, Fpgs, Fpgt, Fra10ac1, Frg1, Frk, Frmd4b, Frmd6, Frmd8, Frrs1, Frs2,
Fry, Fryl, Fsaf1, Fstl1, Fstl3, Fto, Ftsj1, Ftsj3, Fubp3, Fuca2, Fundc1, Fundc2, Furin, Fus, Fut8, Fxn, Fxr2, Fxyd1, Fxyd2, Fxyd5, Fyb1, Fyco1, Fyn, Fzd1, Fzd3,
Fzd4, Fzd6, Fzd7, Fzr1, G2e3, G4, G6pc3, Gab1, Gab2, Gabbr1, Gabpb1, Gabpb2, Gadd45a, Gadd45b, Gadd45g, Galc, Gale, Galk1, Galk2, Galm, Galns, Galnt11, Galnt13, Galnt16, Galnt18,
Galnt2, Galnt7, Galt, Gan, Ganc, Gapvd1, Garin5a, Garre1, Gars1, Gart, Gas1, Gas2, Gas2l1, Gas7, Gask1a, Gask1b, Gata2, Gata6, Gatad1, Gatad2a, Gatad2b, Gatc, Gatd1, Gba1, Gba2,
Gbf1, Gbp4, Gbp5, Gbp6, Gbp7, Gc, Gcc1, Gcc2, Gcfc2, Gcgr, Gch1, Gclm, Gcn1, Gdpd5, Gem, Gemin2, Gemin5, Gemin6, Gemin8, Get1, Get3, Get4, Gfer, Gfm2, Gfod2,
Gfpt1, Gfus, Gga1, Gga3, Ggact, Ggct, Ggcx, Ggh, Ggps1, Ggta1, Ghdc, Ghrl, Gid4, Gid8, Gigyf1, Gigyf2, Gimap4, Gimap6, Gimap9, Gin1, Gins2, Gipc1, Gipc2, Git2, Gk,
Gkap1, Gla, Glb1, Glb1l, Glcci1, Glce, Gle1, Glipr1, Glmn, Glra4, Glrb, Glrx, Gls2, Glt8d1, Gltp, Glyctk, Gmcl1, Gmds, Gmeb1, Gmeb2, Gmfg, Gmip, Gmppa, Gmppb, Gmpr2,
Gna11, Gna13, Gna14, Gnaq, Gnas, Gnb5, Gne, Gng12, Gng2, Gng5, Gnl1, Gnl2, Gnl3, Gnpat, Gnpda1, Gnpda2, Gnpnat1, Gnptab, Gnptg, Gns, Golga1, Golga2, Golga3, Golga4, Golga5,
Golgb1, Golim4, Golm2, Golph3l, Gon4l, Gopc, Gorab, Gorasp1, Gosr1, Gosr2, Got1, Gpaa1, Gpalpp1, Gpank1, Gpat3, Gpat4, Gpatch1, Gpatch11, Gpatch2, Gpatch2l, Gpatch3, Gpatch4, Gpatch8, Gpbp1l1, Gpc1,
Gpd1l, Gphn, Gphra, Gpihbp1, Gpkow, Gpld1, Gpn1, Gpn2, Gpn3, Gpnmb, Gpr107, Gpr108, Gpr146, Gpr171, Gpr180, Gpr55, Gpr83, Gprasp1, Gprasp2, Gprasp3, Gprc5b, Gps2, Gpsm1, Gpx4, Gpx8,
Gramd1a, Gramd4, Grb2, Grcc10, Greb1, Greb1l, Grhpr, Gripap1, Grk2, Grk5, Grk6, Grpel2, Grwd1, Gsap, Gsdmd, Gse1, Gsk3a, Gsk3b, Gskip, Gss, Gsta2, Gsta4, Gstk1, Gstm2, Gstm4,
Gstz1, Gtf2a1, Gtf2e1, Gtf2e2, Gtf2f1, Gtf2f2, Gtf2h1, Gtf2h2, Gtf2h3, Gtf2h5, Gtf3a, Gtf3c3, Gtf3c5, Gtf3c6, Gtpbp1, Gtpbp10, Gtpbp2, Gtpbp3, Gtpbp4, Gtpbp8, Gucd1, Gucy1a1, Gucy1a2, Gucy1b1, Guf1,
Gulp1, Gusb, Gxylt1, Gyg1, Gypc, Gys1, Gzf1, H2ac20, H2ac21, H2aj, H2ax, H2bc21, H3c1-2, H4f3, Habp4, Hacd1, Hacd2, Hacd4, Hace1, Hacl1, Hacl2, Hagh, Hap1, Hars2, Hat1,
Haus3, Haus4, Haus5, Haus8l2, Hcar1, Hccs, Hcls1, Hdac10, Hdac3, Hdac4, Hdac5, Hdac8, Hddc2, Hddc3, Hdgfl2, Hdgfl3, Hdhd2, Hdhd3, Hdhd5, Hdip1, Heatr3, Heatr5a, Heatr5b, Heatr6, Hectd3,
Hectd4, Hecw2, Heg1, Helb, Helz2, Hemk1, Hemk2, Heph, Herc3, Herc6, Herpud2, Hes1, Hexb, Hexd, Hexim2, Hgh1, Hgs, Hhex, Hiat1-ps1, Hid1, Hif1an, Higd1a, Higd2a, Hikeshi, Hinfp,
Hint3, Hip1, Hip1r, Hipk2, Hirip3, Hist1h2ah, Hist1h4a, Hivep1, Hivep2, Hk1, Hk2, Hlcs, Hmbox1, Hmbs, Hmcn1, Hmg20a, Hmg20b, Hmgb1-2, Hmgb2, Hmgcl, Hmgcr, Hmgcs2, Hmgxb3, Hmgxb4, Hmox1,
Hmox2, Hnrnpa0, Hnrnpab, Hnrnpd, Hnrnpll, Hnrnpr, Hnrnpul2, Hoga1, Homer1, Homer3, Hook1, Hopx, Hormad2, Hoxb2, Hoxb3, Hoxb4, Hoxb6, Hoxb7, Hoxb9, Hoxd4, Hoxd8, Hp, Hpcal1, Hpf1, Hps1,
Hps3, Hps6, Hras, Hrct1, Hs1bp3, Hs2st1, Hs6st1, Hscb, Hsd17b10, Hsd3b5, Hsdl1, Hsf1, Hsf2, Hspa12b, Hspa14, Hspa4l, Hspb6, Hspb8, Hspbap1, Hspbp1, Hsph1, Htatip2, Htatsf1, Htr2b, Htra3,
Htt, Hus1, Hyal2, Hyal3, Hycc1, Hycc2, Hyls1, Iars1, Iba57, Ibtk, Ica1, Icam2, Ice1, Ice2, Icmt, Id1, Id4, Idi1, Idnk, Idua, Ier3, Iffo1, Ifih1, Ifit2, Ifit3,
Ifitm1, Ifitm3, Ifnar1, Ifnar2, Ifngr2, Ifrd2, Ift122, Ift140, Ift20, Ift22, Ift25, Ift27, Ift38, Ift43, Ift46, Ift52, Ift54, Ift57, Ift74, Ift80, Ift81, Ift88, Iftap, Igbp1, Igf1r,
Igfbp4, Igfbp6, Ighmbp2, Igip, Igsf1, Igsf10, Igsf11, Igsf6, Igsf8, Igtp, Ikbip, Ikbkb, Il10rb, Il11ra1, Il13ra1, Il15, Il17ra, Il17rc, Il18bp, Il1b, Il1r1, Il1rap, Il23r, Il33, Il3ra,
Il4r, Il6r, Ilf3, Immp1l, Imp3, Impa2, Inafm1, Inf2, Ing1, Ing2, Ing3, Ing4, Ing5, Inha, Inip, Inmt, Ino80, Ino80c, Ino80d, Ino80e, Inpp1, Inpp4a, Inpp4b, Inpp5a, Inpp5b,
Inpp5d, Inpp5e, Inpp5f, Insig2, Insyn2a, Ints11, Ints12, Ints13, Ints14, Ints15, Ints2, Ints3, Ints4, Ints5, Ints6, Ints7, Ints8, Ints9, Ip6k2, Ipmk, Ipo11, Ipo13, Ipo4, Ipo9, Ipp,
Ippk, Irak2, Irak3, Ireb2, Irf2, Irf2bp1, Irf2bpl, Irf7, Irf8, Irf9, Irgm, Irgq, Irs1, Irs2, Irs3, Isca2, Isg15, Islr, Isoc2a, Isoc2b, Isy1, Isyna1, Itfg2, Itga4, Itga6,
Itga7, Itga9, Itgb2, Itgbl1, Itpa, Itpk1, Itpkb, Itpkc, Itpr2, Itprid2, Itpripl1, Itsn1, Iws1, Izumo4, Jade2, Jade3, Jag1, Jagn1, Jak3, Jam2, Jam3, Jaml, Jarid2, Jcad, Jdp2,
Jkamp, Jmjd6, Jmjd7, Jmjd8, Jmy, Josd1, Josd2, Jpt1, Jpt2, Jrk, Jrkl, Jtb, Junb, Jup, KACB_RAT, Kank1, Kank2, Kank3, Kansl1l, Kansl3, Kat14, Kat2a, Kat6a, Kat6b, Kat7,
Kat8, Katna1, Katnb1, Katnbl1, Katnip, Kbtbd2, Kbtbd3, Kbtbd4, Kcnb1, Kcnc2, Kcnh2, Kcnj14, Kcnj2, Kcnj8, Kcnk5, Kcnk6, Kcnma1, Kcnn2, Kcnt1, Kctd1, Kctd10, Kctd14, Kctd18, Kctd19, Kctd2,
Kctd20, Kctd3, Kctd6, Kctd9, Kdelr2, Kdelr3, Kdm1a, Kdm1b, Kdm2a, Kdm3a, Kdm3b, Kdm4a, Kdm4b, Kdm4c, Kdm5a, Kdm6b, Kdm8, Kdsr, Keap1, Khdc4, Khdrbs1, Khdrbs3, Khk, Khnyn, Khsrp,
Kiaa0040, Kiaa0586, Kiaa0930, Kiaa1191, Kiaa1210, Kiaa1328, Kiaa1958, Kiaa2012, Kif13a, Kif16b, Kif1a, Kif20a, Kif21a, Kif21b, Kif22, Kif2a, Kif3a, Kif3b, Kifap3, Kifbp, Kifc3, Kin, Kirrel1, Kit, Kitlg,
Kiz, Klc1, Klc2, Klc4, Klf10, Klf13, Klf15, Klf16, Klf2, Klf3, Klf4, Klf6, Klf7, Klhdc3, Klhl12, Klhl13, Klhl15, Klhl17, Klhl18, Klhl2, Klhl20, Klhl21, Klhl22, Klhl26, Klhl28,
Klhl40, Klhl42, Klhl5, Klhl7, Klhl8, Klra1, Kmt2a, Kmt2e, Kmt5a, Kmt5b, Kpna2, Kpna3, Kpna5, Kptn, Krabd3, Kras, Krit1, Krr1, Krtcap2, Kxd1, Kyat1, Kyat3, L2hgdh, L3mbtl2, L3mbtl3,
Lacc1, Lactb, Lama2, Lama4, Lamb2, Lamtor3, Lancl1, Lancl2, Laptm5, Large1, Larp1b, Larp7, Lars2, Las1l, Lats1, Lbh, Lclat1, Lcmt1, Lcor, Lcorl, Lcp1, Ldah, Ldb1, Ldb2, Ldhd,
Ldlrad1, Ldlrap1, Lef1, Lemd3, Leng8, Leng9, Leo1, Leprot, Leprotl1, Letm1, Lfng, Lgals12, Lgals9, Lgalsl, Lhfpl5, Lhfpl6, Lhpp, Lias, Lig4, Lilra5, Lilrb3, Lilrb4, Limch1, Limd1, Limd2,
Lime1, Limk1, Limk2, Lims1, Lin37, Lin52, Lin54, Lipt1, Litaf, Lix1l, Llgl1, Lman2l, Lmcd1, Lmf1, Lmf2, Lmnb1, Lmo2, Lmo4, Lmtk2, Lnpk, Lnx1, LOC100360507, LOC100361645, LOC100911110, LOC100911841,
LOC100912030, LOC102547287, LOC102548541, LOC102555086, LOC102555217, LOC102555377, LOC102556096, LOC102556410, LOC103691310, LOC103694506, LOC108348302, LOC108349606, LOC108351137, LOC257650, LOC498414, LOC498759, LOC499219, LOC499843, LOC500350, LOC500877, LOC500948, LOC679894, LOC684762-4, LOC684762-5, LOC685391,
LOC685406, Lonrf2, Loxl1, Loxl2, Lpar1, Lpcat2, Lpgat1, Lpin1, Lpin2, Lpin3, Lpp, Lratd2, Lrch1, Lrch3, Lrch4, Lrfn1, Lrfn4, Lrg1, Lrif1, Lrig1, Lrig2, Lrp10, Lrp11, Lrp4, Lrpap1,
Lrrc14, Lrrc2, Lrrc29, Lrrc40, Lrrc41, Lrrc42, Lrrc45, Lrrc47, Lrrc49, Lrrc55, Lrrc57, Lrrc75a, Lrrc8a, Lrrc8b, Lrrc8d, Lrrc8e, Lrrcc1, Lrrfip1, Lrrfip2, Lrrk1, Lrrn3, Lrrtm2, Lrsam1, Lrwd1, Lsamp,
Lsg1, Lsm1, Lsm10, Lsm12, Lsm2, Lsm3, Lsm4, Lsm7, Lsp1, Lsr, Lta4h, Ltbp1, Ltbp3, Ltbp4, Ltn1, Lto1, Ltv1, Luc7l1, Lum, Lurap1l, Luzp1, Lxn, Ly6m, Lyar, Lyn,
Lypd8l1, Lypla2, Lyplal1, Lyrm1, Lyrm2, Lyrm4, Lyrm9, Lyset, Lysmd1, Lysmd2, Lysmd3, Lysmd4, Lyve1, Lzic, Lztfl1, Lztr1, Lzts2, M0R3M2_RAT, M0R606_RAT, M0R6H0_RAT, M0R6V5_RAT, M0R6W5_RAT, M0R701_RAT, M0R8A4_RAT, M0R9G4_RAT,
M0R9G9_RAT, M0RAB1_RAT, M0RAJ0_RAT, M0RAR2_RAT, M0RAW9_RAT, M0RCB1_RAT, M0RCI6_RAT, M0RCJ6_RAT, M0RDI7_RAT, M0RDJ9_RAT, M0RDV6_RAT, Macir, Macrod1, Macroh2a1, Macroh2a2, Mad1l1, Mad2l2, Madd, Maf, Mafg, Mafk, Mageh1, Magi1, Magi3, Maip1,
Mak16, Malsu1, Malt1, Maml1, Man1a2, Man2a2, Man2c1, Manbal, Manea, Map1b, Map1lc3b, Map1s, Map2, Map2k2, Map2k4, Map2k5, Map2k7, Map3k11, Map3k12, Map3k2, Map3k20, Map3k21, Map3k4, Map3k9, Map4,
Map4k2, Map4k3, Map4k4, Map4k5, Map7, Map7d1, Map7d2, Mapda, Mapk1ip1, Mapk8, Mapk8ip3, Mapk9, Mapkap1, Mapkapk3, Mapkapk5, Mapkbp1, Mapt, Marchf8, Mark2, Mark4, Marveld1, Masp1, Masp2, Mavs, Max,
Mb, Mbd2, Mbd3, Mbd5, Mbip, Mblac1, Mblac2, Mbp, Mbtd1, Mbtps2, Mcat, Mcc, Mcf2l, Mcm2, Mcm3ap, Mcm4, Mcm6, Mcm7, Mcm9, Mcmbp, Mcoln1, Mcrip1, Mcts1, Mcu, Mcur1,
Mdc1, Mdm2, Mdn1, Mdp1, Me3, Meaf6, Meak7, Mecr, Med1, Med10, Med11, Med12, Med12l, Med13l, Med14, Med15, Med17, Med18, Med19, Med20, Med21, Med23, Med24, Med25, Med27,
Med28, Med29, Med30, Med31, Med4, Med6, Med7, Med8, Medag, Mef2a, Mef2c, Mef2d, Megf9, Men1, Mertk, Mest, Metap1, Metap2, Metrn, Metrnl, Mettl1, Mettl14, Mettl15, Mettl16, Mettl17,
Mettl18, Mettl22, Mettl23, Mettl24, Mettl25, Mettl25b, Mettl26, Mettl2a, Mettl5, Mex3c, Mfap1a, Mfap3, Mfap3l, Mff, Mfhas1, Mfn2, Mfsd1, Mfsd11, Mfsd12, Mfsd8, Mgat2, Mgat4a, Mgat4b, Mgat5, Mgme1,
Mgmt, Mgrn1, Mia, Mib2, Mical2, Micu1, Micu3, Mid1, Mideas, Midn, Mief1, Mief2, Mien1, Mier2, Mier3, Mif4gd, Miga2, Mims1, Mindy3, Mindy4, Mink1, Minpp1, Mios, Mipol1, Mis12,
Miso1, Mitd1, Mix23, Mkks, Mknk1, Mkrn1, Mkrn2, Mks1, Mlec, Mlh1, Mlh3, Mlkl, Mllt1, Mllt10, Mllt3, Mlst8, Mlx, Mlxip, Mmaa, Mmachc, Mmd, Mmgt1, Mmp19, Mmp2, Mmp24,
Mms19, Mnat1, Mnda, Mob1b, Mob2, Mob3a, Mocs1, Mocs3, Mon1a, Mon1b, Mon2, Morc2, Morc3, Morn1, Morn2, Mospd2, Mospd3, Mov10, Mpdu1, Mpdz, Mphosph10, Mphosph9, Mpi, Mplkip, Mpo,
Mpp7, Mppe1, Mpped2, Mpst, Mpv17l2, Mpzl1, Mpzl2, Mpzl3, Mras, Mrc1, Mre11, Mreg, Mri1, Mrm1, Mrm3, Mroh1, Mrpl10, Mrpl11, Mrpl15, Mrpl19, Mrpl2, Mrpl21, Mrpl35, Mrpl36, Mrpl38,
Mrpl39, Mrpl4, Mrpl40, Mrpl42, Mrpl43, Mrpl44, Mrpl45, Mrpl46, Mrpl47, Mrpl48, Mrpl49, Mrpl55, Mrpl57, Mrps10, Mrps14, Mrps15, Mrps17, Mrps18c, Mrps2, Mrps21, Mrps24, Mrps27, Mrps28, Mrps30, Mrps34,
Mrps35, Mrps5, Mrrf, Mrs2, Mrtfa, Mrto4, Msantd2, Msantd4, Msantd7, Msh2, Msh3, Msh6, Msi1, Msl1, Msl2, Msmp, Msr1, Msra, Msrb2, Mss51, Mst1, Mta1, Mta3, Mtap, Mtarc2,
Mtcp1, Mterf1, Mterf2, Mterf3, Mterf4, Mtf2, Mtfmt, Mtfr1, Mtg1, Mthfs, Mtif2, Mtif3, Mtm1, Mtmr1, Mtmr10, Mtmr12, Mtmr14, Mtmr4, Mtmr6, Mtmr9, Mtnap1, Mto1, Mtor, Mtpap, Mtr,
Mtres1, Mtrf1, Mtrf1l, Mtrfr, Mtrr, Mtss1, Mturn, Mtx1, Mtx3, Mul1, Mus81, Mustn1, Mutyh, Mvd, Mvk, Mx2, Mxi1, Mxra7, Mxra8, Mybpc2, Mycbp, Mycbp2, Myct1, Myd88, Myef2,
Myg1, Myh10, Myl1, Myl11, Mylip, Mylk, Mynn, Myo18a, Myo19, Myo1b, Myo1f, Myo6, Myo9a, Myo9b, Myof, Myom2, Myorg, Mysm1, Mzt1, Mzt2, N4bp1, N4bp2, Naa16, Naa25, Naa30,
Naa35, Naa38, Naa50, Naa60, Nab1, Nabp1, Nabp2, Nacc1, Nacc2, Nadsyn1, Nae1, Naga, Nagk, Naglu, Nalcn, Nanp, Nap1l5, Napb, Napg, Naprt, Napsa, Narf, Nars2, Nasp, Nat1,
Nat10, Nat8l, Nat9, Natd1, Naxd, Nbas, Nbeal2, Nbl1, Ncald, Ncam1, Ncapd3, Ncaph2, Ncbp1, Ncbp2, Ncbp3, Ncdn, Ncf1, Nck1, Nck2, Ncln, Ncoa1, Ncoa2, Ncoa3, Ncoa5, Ncoa6,
Ncoa7, Ncor2, Ndc1, Ndfip2, Ndn, Ndor1, Ndrg1, Ndrg3, Ndrg4, Ndst1, Ndufa12, Ndufab1, Ndufaf1, Ndufaf3, Ndufaf4, Ndufaf5, Ndufaf6, Ndufaf7, Ndufaf8, Ndufs5-ps2, Nebl, Necap1, Necap2, Nectin2, Nectin3,
Nedd9, Nefh, Neil1, Nek1, Nek4, Nek6, Nek7, Nek8, Nelfa, Nelfb, Nelfcd, Nelfe, Nenf, Neo1, Neurl1b, Neurl4, Nexmif, Nfatc4, Nfe2l3, Nfic, Nfil3, Nfix, Nfkb1, Nfkb2, Nfkbib,
Nfkbil1, Nfrkb, Nfs1, Nfu1, Nfya, Nfyb, Nfyc, Ngdn, Ngrn, Nherf1, Nherf2, Nhlrc2, Nhlrc3, Nhsl3, Niban1, Niban2, Nicn1, Nicol1, Nid2, Nif3l1, Ninl, Nip7, Nipa1, Nipa2, Nipal2,
Nipal3, Nipsnap3b, Nkain1, Nkain3, Nkapd1, Nkd1, Nkiras1, Nkiras2, Nkx3-1, Nle1, Nlk, Nln, Nlrc5, Nlrp1a, Nmd3, Nme3, Nme4, Nme5, Nme6, Nme7, Nmi, Nmnat1, Nmnat3, Nmral1, Nmrk1,
Nnmt, Noa1, Nob1, Noc2l, Noc3l, Noc4l, Nod1, Nod2, Nol10, Nol3, Nol4l, Nol6, Nol7, Nol9, Nolc1, Nom1, Nomo1, Nop14, Nop56, Nop58, Nop9, Nopchap1, Nos1ap, Nosip, Nostrin,
Notch1, Notch2, Notch4, Npas2, Npat, Npc1, Npdc1, Npepl1, Npepps, Nphp1, Npl, Nploc4, Npm3, Npr3, Nprl2, Nprl3, Nptn, Nptx2, Nqo1, Nqo2, Nr0b1, Nr0b2, Nr1d1, Nr1h3, Nr2c1,
Nr2c2ap, Nr2f2, Nr2f6, Nr3c1, Nr3c2, Nr4a1, Nr4a3, Nr6a1, Nras, Nrbf2, Nrbp2, Nrcam, Nrde2, Nrep, Nrf1, Nrg4, Nrp2, Nrros, Nsd2, Nsd3, Nsg1, Nsg2, Nsmaf, Nsmce1, Nsmce2,
Nsrp1, Nsun2, Nsun5, Nsun6, Nt5c, Nt5c1a, Nt5c3a, Nt5c3b, Nt5dc1, Nt5dc2, Nt5dc3, Nt5e, Nt5m, Ntaq1, Nthl1, Ntmt1, Ntn1, Ntpcr, Ntrk3, Nuak2, Nubp1, Nubp2, Nubpl, Nucb2, Nudcd1,
Nudt10-2, Nudt12, Nudt13, Nudt14, Nudt16, Nudt18, Nudt2, Nudt21, Nudt22, Nudt5, Nudt6, Nudt7, Nudt8, Nudt9, Nufip1, Numb, Nup107, Nup133, Nup153, Nup155, Nup160, Nup188, Nup205, Nup214, Nup35,
Nup37, Nup42, Nup43, Nup50, Nup54, Nup58, Nup62, Nup85, Nup88, Nup93, Nup98, Nupr2, Nus1, Nutf2, Nvl, Nxn, Nxpe1, Nxt1, Oard1, Oasl, Oasl2, Oat, Obsl1, Oca2, Ocel1,
Odad4, Odf2, Odf2l, Ofd1, Ogdhl, Ogfod1, Ogfod3, Ogfr, Ogfrl1, Ogn, Ola1, Olah, Olfml2a, Olfml2b, Olfml3, Oma1, Omg, Opa3, Ophn1, Oplah, Orai1, Orai3, Orc2, Orc5, Orm1,
Ormdl1, Ormdl2, Osbpl11, Osbpl3, Osbpl5, Osbpl6, Osbpl8, Oser1, Osgep, Osgepl1, Osgin1, Osgin2, Osmr, Ostm1, Otop1, Otub1, Otud3, Otud5, Otud6b, Otud7b, Otulin, Otulinl, Oxld1, Oxnad1, P2rx4,
P2rx5, P2ry12, P2ry13, P2ry2, P3h3, P3h4, P4ha1, P4ha2, Pabir1, Pabpc4, Pabpn1, Pacc1, Pacs1, Pacs2, Pacsin3, Paf1, Pafah1b3, Pafah2, Pagr1, Paip2b, Pak1ip1, Pak2, Pak4, Pald1, Pals1,
Pan2, Pank2, Pank4, Paox, Papolg, Papss1, Papss2, Pard3, Pard3b, Parl, Parm1, Parn, Parp1, Parp10, Parp12, Parp16, Parp2, Parp3, Parp6, Parp8, Pars2, Parva, Patj, Patl1, Patz1,
Paxbp1, Paxip1, Pbdc1, Pbrm1, Pbx2, Pbx3, Pbx4, Pcbd1, Pcbd2, Pcbp4, Pcdh12, Pcdh19, Pcdhb10, Pcdhgc3, Pced1a, Pced1b, Pcf11, Pcgf3, Pcgf5, Pcid2, Pcif1, Pck2, Pcnt, Pcnx1, Pcnx3,
Pcolce2, Pcsk1n, Pcsk7, Pctp, Pcyt1a, Pdap1, Pdcd11, Pdcd2, Pdcd2l, Pdcd7, Pdcl, Pdcl3, Pde10a, Pde3a, Pde3b, Pde4d, Pde4dip, Pde5a, Pde6d, Pde7a, Pde7b, Pde8b, Pdf, Pdgfa, Pdgfc,
Pdgfd, Pdgfra, Pdgfrb, Pdia5, Pdik1l, Pdk2, Pdk3, Pdlim1, Pdlim3, Pdlim5, Pdp1, Pdp2, Pdpk1, Pds5b, Pdss1, Pdss2, Pdxdc1, Pdxk, Pdxp, Pdyn, Pdzd11, Pdzd2, Pdzd8, Pea15, Peak1,
Pear1, Peg3, Peli1, Peli2, Pelp1, Per1, Per2, Per3, Pes1, Pet100, Pex1, Pex10, Pex11a, Pex11b, Pex11g, Pex14, Pex26, Pex3, Pex39, Pex6, Pex7, Pf4, Pfas, Pfdn2, Pfdn4,
Pfdn6, Pfkfb1, Pfkfb2, Pgam2, Pgam5, Pgap2, Pgghg, Pgls, Pgm1, Pgm2, Pgm3, Pgp, Pgpep1, Pgs1, Phactr2, Phactr4, Phaf1, Phax, Phc1, Phc2, Phc3, Phf12, Phf13, Phf14, Phf2,
Phf20, Phf20l1, Phf20l1-2, Phf21a, Phf23, Phf3, Phf5a, Phf6, Phf7, Phf8, Phgdh, Phka1, Phkb, Phkg2, Phlda1, Phlda3, Phldb1, Phlpp1, Phlpp2, Phospho2, Phrf1, Phtf1, Phtf2, Phyhd1, Pi16,
Pi4k2a, Pi4k2b, Pias1, Pias3, Pias4, Pibf1, Pick1, Pid1, Piezo2, Pigc, Pigf, Pigh, Pigl, Pigm, Pign, Pigp, Pigq, Pigs, Pigt, Pigu, Pigv, Pigw, Pigx, Pigy, Pih1d1,
Pik3ap1, Pik3c2a, Pik3c3, Pik3cb, Pik3cd, Pik3ip1, Pik3r2, Pik3r3, Pik3r4, Pikfyve, Pim1, Pim3, Pin1, Pin4, Pinx1, Pip4k2a, Pip4k2b, Pip4k2c, Pip4p1, Pip4p2, Pip5k1a, Pip5k1b, Pip5k1c, Pipox, Pir,
Pisd, Pithd1, Pitpnb, Pitpnc1, Pitpnm1, Pitpnm2, Pkd1, Pkdcc, Pkia, Pkig, Pkn2, Pkn3, Pknox1, Pkp4, Pla2g15, Pla2g4b, Pla2g6, Pla2g7, Plaa, Plaat1, Plac8, Plagl1, Plat, Plau, Plbd2,
Plcb3, Plcb4, Plcd1, Plcd3, Plcl2, Pld2, Pld3, Pld4, Plec, Plekha1, Plekha2, Plekha3, Plekha5, Plekha8, Plekhb1, Plekhf1, Plekhf2, Plekhg5, Plekhh1, Plekhh3, Plekhj1, Plekhm1, Plekhm2, Plekhm3, Plekho1,
Plekho2, Plgrkt, Plin4, Plin5, Plk2, Plk3, Plod1, Plod2, Plod3, Plp1, Plp2, Plpbp, Plpp2, Plpp5, Plpp6, Pls3, Plscr1, Plscr3, Plscr4, Pltp, Plvap, Plxna1, Plxna2, Plxna4, Plxnb1,
Plxnb2, Plxnc1, Plxnd1, Pm20d2, Pmf1, Pml, Pmm1, Pmm2, Pmp22, Pms1, Pms2, Pmvk, Pnkd, Pnkp, Pnma8b, Pnn, Pno1, Pnoc, Pnpla3, Pnpla6, Pnpla7, Pnpo, Pnpt1, Poc1b, Podxl,
Pofut1, Pofut2, Pofut4, Pogk, Poglut1, Poglut2, Poglut3, Pola1, Polb, Pold2, Pold3, Poldip3, Pole4, Polg, Polg2, Polh, Poll, Polr1a, Polr1b, Polr1d, Polr1f, Polr1h, Polr2c, Polr2d, Polr2f,
Polr2h, Polr3a, Polr3b, Polr3c, Polr3d, Polr3e, Polr3f, Polr3g, Polr3gl, Polr3h, Polrmt, Pomgnt1, Pomgnt2, Pomk, Pomt1, Pomt2, Pon2, Pon3, Pop4, Pop5, Pop7, Postn, Pot1, Pot1b, Pou2f1,
Pp2d1, Ppa2, Ppan, Ppara, Pparg, Ppargc1a, Ppargc1b, Ppat, Ppcs, Ppdpf, Ppfia1, Ppfia2, Ppfibp1, Pphln1, Ppid, Ppie, Ppif, Ppig, Ppih, Ppil1, Ppil2, Ppil3, Ppil4, Ppip5k2, Ppm1b,
Ppm1d, Ppm1e, Ppm1g, Ppm1k, Ppm1l, Ppm1m, Ppme1, Ppox, Ppp1r11, Ppp1r12a, Ppp1r13b, Ppp1r15a, Ppp1r16a, Ppp1r16b, Ppp1r18, Ppp1r21, Ppp1r26, Ppp1r36, Ppp1r37, Ppp1r3b, Ppp1r3c, Ppp1r7, Ppp1r9a, Ppp2r1b, Ppp2r2d,
Ppp2r3a, Ppp2r3c, Ppp2r5b, Ppp2r5d, Ppp2r5e, Ppp3cc, Ppp3r1, Ppp4c, Ppp4r1, Ppp4r2, Ppp4r3a, Ppp5c, Ppp6r1, Ppp6r2, Pprc1, Ppt2, Pptc7, Ppwd1, Pradc1, Prcc, Prcp, Prdm11, Prdm15, Prdm2, Prdm4,
Prdm5, Prdx4, Prelp, Prex1, Prickle1, Prickle4, Prim1, Prim2, Primpol, Prkaa1, Prkaa2, Prkab1, Prkab2, Prkag2, Prkcb, Prkch, Prkci, Prkd1, Prkd3, Prkdc, Prkg2, Prkra, Prkrip1, Prmt1, Prmt2,
Prmt2ip, Prmt3, Prmt5, Prmt7, Prmt9, Prodh1, Prorp, Prorsd1, Prox1, Prpf18, Prpf3, Prpf38a, Prpf38b, Prpf4, Prps2, Prpsap2, Prr13, Prr14l, Prr3, Prr32, Prrc1, Prrc2a, Prrg1, Prss23, Prtfdc1,
Prune1, Prxl2b, Prxl2c, Psat1, Psen2, Psip1, Pskh1, Psmb6l1, Psmb8, Psmc3, Psmc3ip, Psmd11, Psmd3, Psmd9, Psme1, Psme3, Psme3ip1, Psmf1, Psmg1, Psmg2, Psmg3, Psmg4, Pspc1, Psph, Pstk,
Ptar1, Ptbp2, Ptcd1, Ptcd2, Ptch1, Ptdss2, Pter, Ptgdr2, Ptger1, Ptges2, Ptges3l, Ptgfrn, Ptgr3, Ptk2b, Ptmal5, Ptp4a3, Ptpmt1, Ptpn1, Ptpn12, Ptpn18, Ptpn2, Ptpn23, Ptpn3, Ptpn6, Ptpn9,
Ptprc, Ptprd, Ptpre, Ptprf, Ptprg, Ptprj, Ptprk, Ptprm, Ptprn, Ptpru, Ptrh2, Pts, Pum1, Pum3, Pura, Pus1, Pus3, Pus7, Pusl1, Pwp1, Pwp2, Pwwp2a, Pwwp2b, Pwwp3a, Pxk,
Pxmp2, Pxmp4, Pxn, Pxylp1, Pycard, Pycr1, Pycr2, Pygb, Pygo2, Pyroxd1, Pyroxd2, Q6TXI4_RAT, Q7TP85_RAT, Q7TPL0_RAT, Qdpr, Qki, Qng1, Qpctl, Qrfpr, Qrsl1, Qser1, Qsox1, Qsox2, Qtgal, Qtman,
R3hcc1, R3hcc1l, R3hdm1, R3hdm2, R3hdm4, Rab11b, Rab11fip2, Rab11fip3, Rab12, Rab13, Rab20, Rab21, Rab23, Rab28, Rab29, Rab2b, Rab30, Rab31, Rab32, Rab33a, Rab33b, Rab34, Rab35, Rab38, Rab39a,
Rab3a, Rab3b, Rab3c, Rab3d, Rab3ip, Rab40c, Rab43, Rab4a, Rab4b, Rab8b, Rab9a, Rabep1, Rabep2, Rabepk, Rabgap1l, Rabgef1, Rabggta, Rabl3, Rac2, Rad1, Rad17, Rad50, Rad51d, Rad52, Rad9a,
Rad9b, Rae1, Rai2, Rala, Ralb, Ralgapa2, Ralgps2, Ramac, Ramp1, Ranbp10, Ranbp3, Ranbp9, Rangap1, Rangrf, Rap1gds1, Rap2c, Rapgef1, Rapgef2, Rapgef5, Rapgef6, Raph1, Rara, Rarb, Rarres1, Rars2,
Rasa1, Rasa2, Rasa3, Rasal1, Rasal2, Rasd1, Rasgef1b, Rasgrp3, Rasip1, Rasl10a, Rasl11a, Rasl11b, Rasl12, Rassf1, Rassf3, Rassf8, Raver1, Raver2, Rb1, Rb1cc1, Rbak, Rbbp5, Rbbp6, Rbbp8, Rbbp9,
Rbfox2, Rbks, Rbl2, Rbm10, Rbm14, Rbm15, Rbm15b, Rbm17, Rbm18, Rbm19, Rbm22, Rbm25l1, Rbm27, Rbm28, Rbm33, Rbm34, Rbm39, Rbm4, Rbm42, Rbm43, Rbm45, Rbm46, Rbm7, Rbm8a, Rbms1,
Rbms2, Rbms3, Rbmxl1, Rbp1, Rbpj, Rbpms, Rbpms2, Rbsn, Rc3h2, Rcan1, Rcan2, Rcan3, Rcbtb1, Rcbtb2, Rcc1l, Rcc2, Rce1, rCG_33321, rCG_42402, rCG_62717, Rcl1, Rcn2, Rcn3, Rcor1, Rcor1-2,
Rcor3, Rcsd1, Rdh10, Rdh13, Rdh14, Rdm1, Reck, Recql, Recql5, Redic1, Reep2, Reep3, Reep4, Rela, Relb, Relch, Rell1, Repin1, Rere, Rerg, Resf1, Rest, Retreg2, Retreg3, Rev1,
Rev3l, Rex1bd, Rex2l3, Rexo1, Rexo2, Rfc1, Rfc2, Rfc3, Rfc4, Rfc5, Rfesd, Rffl, Rflnb, Rfng, Rft1, Rfx1, Rfx5, Rfxank, RGD1311745, Rgl1, Rgl2, Rgl3, Rgn, Rgp1, Rgs10,
Rgs19, Rgs3, Rgs7, Rhbdd2, Rhbdd3, Rhbdl2, Rhbdl3, Rhbg, Rhd, Rhno1, Rhobtb1, Rhobtb2, Rhobtb3, Rhoc, Rhog, Rhoj, Rhot1, Rhot2, Ric1, Ric8b, Rig1, Rilp, Rilpl1, Rimklb, Rims2,
Rims4, Rin2, Ring1, Rint1, Riok1, Riok2, Riok3, Riox1, Riox2, Ripk1, Ripk2, Ripk3, Ripor1, Rita1, Rlf, Rmc1, Rmdn3, Rmi1, Rmnd5a, Rmp24, Rn50_10_0702.4, Rn50_13_0829.4, Rn50_14_0846.1, Rn50_1_1359.1, Rn50_X_0714.1,
Rn50_X_1141.3, Rnaseh1, Rnaseh2b, Rnaseh2c, Rnasek, Rnd3, Rnf10, Rnf103, Rnf121, Rnf123, Rnf126, Rnf138, Rnf139, Rnf141, Rnf144b, Rnf145, Rnf146, Rnf149, Rnf150, Rnf152, Rnf166, Rnf168, Rnf169, Rnf185, Rnf19a,
Rnf19b, Rnf2, Rnf20, Rnf214, Rnf215, Rnf216, Rnf217, Rnf220, Rnf25, Rnf26, Rnf31, Rnf32, Rnf34, Rnf38, Rnf40, Rnf41, Rnf44, Rnf5, Rnf6, Rnf7, Rnf8, Rnft1, Rngtt, Rnls, Rnmt,
Rnpc3, Rnpep, Rnpepl1, Ro60, Rom1, Romo1, Rp9, Rpa2, Rpa3, Rpain, Rpap1, Rpap2, Rpe, Rpf1, Rpf2, Rpgr, Rpgrip1l, Rpia, Rpl17-ps16, Rpl24l1, Rpl28, Rpl31l4, Rpl35a, Rpl36, Rpl37,
Rpl6-ps1, Rplp1l3, Rpp14, Rpp25, Rpp30, Rpp38, Rpp40, Rprd1a, Rprd1b, Rps19, Rps19bp1, Rps27a-ps28, Rps4x-ps13, Rps6ka1, Rps6ka3, Rps6ka4, Rps6ka5, Rps6kb2, Rps6kc1, Rptor, Rpusd3, Rpusd4, Rraga, Rragc, Rragd,
Rras, Rras2, Rrbp1, Rreb1, Rrm1, Rrm2b, Rrp1, Rrp12, Rrp15, Rrp1b, Rrp7a, Rrp8, Rrp9, Rrs1, Rsad2, Rsbn1, Rsbn1l, Rsf1, Rskr, Rsu1, RT1-A2, RT1-Bb, RT1-CE10, RT1-CE4, RT1-CE5,
RT1-Db1, RT1-M3-1, RT1-N3, RT1-S2, RT1-S3, RT1-T24-3, RT1-T24-4, Rtca, Rtel1, Rtf1, Rtf2, Rtn1, Rtn4ip1, Rtp4, Rttn, Rufy1, Rufy3, Rundc1, Rusc2, Rusf1, Ruvbl1, Ruvbl2, Rwdd1, Rwdd2b, Rwdd4,
Rxra, Rxrb, Rxrg, Rxylt1, Rybp, S100a1, S100a11, S100a13, S100a4, S100pbp, S1pr2, S1pr3, Sae1, Safb, Safb2, Samd4b, Samd8, Samhd1, Samtor, Sap130, Sap18, Sap30, Sap30bp, Sars2, Sart1,
Sart3, Sash1, Sat2, Satb1, Sav1, Saxo6, Saysd1, Sbf1, Sbno2, Sc5d, Scaf11, Scaf4, Scaf8, Scai, Scamp2, Scamp4, Scand1, Scap, Scaper, Scfd2, Scg3, Scg5, Scgb1c1, Sclt1, Scly,
Scmh1, Scn1b, Scn7a, Scnm1, Sco1, Scoc, Scrib, Scrn1, Scrn2, Scrn3, Scube3, Scx, Scyl1, Scyl2, Scyl3, Sdad1, Sdc2, Sdc3, Sdccag8, Sde2, Sdhaf3, Sdr39u1, Sec11c, Sec14l1, Sec23a,
Sec23ip, Sec24a, Sec24b, Sec24c, Sec24d, Sec31a, Sec61a2, Sec63, Secisbp2, Secisbp2l, Selenon, Sema3b, Sema3c, Sema4a, Sema4b, Sema5a, Sema5b, Sema6a, Sema6d, Sema7a, Senp1, Senp2, Senp3, Senp7, Senp8,
Sephs1, Sepsecs, Septin10, Septin11, Septin6, Septin8, Serac1, Serf1, Sergef, Serinc4, Serpina1, Serpina11, Serpina3l, Serpine1, Serpine2, Serpinf1, Serping1, Serpini1, Sertad1, Sertad2, Sertad3, Sesn1, Sesn2, Sestd1, Setd3,
Setd4, Setd6, Setd7, Setdb1, Setdb2, Sf1, Sf3a1, Sf3a3, Sf3b4, Sfi1, Sfmbt1, Sfrp1, Sfswap, Sft2d1, Sft2d2, Sft2d3, Sftpc, Sfxn1, Sfxn3, Sfxn4, Sfxn5, Sgca, Sgcb, Sgce, Sgcg,
Sgf29, Sgk1, Sgk3, Sgms1, Sgms2, Sgpp1, Sgpp2, Sgsm2, Sgsm3, Sh2b1, Sh2b3, Sh3bgrl2, Sh3bgrl3, Sh3bp2, Sh3d19, Sh3gl1, Sh3glb2, Sh3kbp1, Sh3pxd2a, Sh3pxd2b, Sh3tc1, Sharpin, Shb, Shc2, Shd,
She, Shfl, Shh, Shisa5, Shmt2, Shoc2, Shpk, Shprh, Shroom2, Shroom4, Shtn1, Siae, Siah1, Sigmar1, Sik1, Sik3, Sike1, Sil1, Simc1, Sin3a, Sipa1, Sipa1l1, Sipa1l2, Siral1, Sirpa,
Sirt2, Sirt6, Sirt7, Siva1, Ska2, Ska3, Skap2, Skic2, Skic8, Skil, Slain2, Slc10a7, Slc11a1, Slc11a2, Slc12a4, Slc12a6, Slc12a7, Slc15a4, Slc16a10, Slc16a2, Slc16a4, Slc16a6, Slc18a1, Slc18a2, Slc18b1,
Slc19a2, Slc1a3, Slc20a2, Slc22a17, Slc22a3, Slc22a5, Slc24a5, Slc25a13, Slc25a14, Slc25a15, Slc25a16, Slc25a19, Slc25a21, Slc25a23, Slc25a24, Slc25a25, Slc25a26, Slc25a28, Slc25a32, Slc25a33, Slc25a35, Slc25a37, Slc25a38, Slc25a40, Slc25a42,
Slc25a43, Slc25a44, Slc25a46, Slc25a51, Slc26a1, Slc26a11, Slc26a2, Slc27a4, Slc28a2, Slc29a1, Slc2a1, Slc2a3, Slc2a8, Slc30a1, Slc30a4, Slc30a5, Slc30a6, Slc30a7, Slc31a1, Slc31a2, Slc33a1, Slc35a1, Slc35a2, Slc35a4, Slc35a5,
Slc35b1, Slc35b2, Slc35b3, Slc35b4, Slc35c2, Slc35d4, Slc35e1, Slc35e2b, Slc35e3, Slc35f5, Slc35f6, Slc35g1, Slc36a1, Slc36a2, Slc36a4, Slc37a3, Slc37a4, Slc38a1, Slc38a10, Slc38a11, Slc39a10, Slc39a11, Slc39a13, Slc39a14, Slc39a3,
Slc39a6, Slc39a9, Slc3a1, Slc41a2, Slc41a3, Slc43a1, Slc43a2, Slc44a2, Slc44a3, Slc45a4, Slc49a4, Slc4a1ap, Slc4a3, Slc4a4, Slc4a5, Slc4a7, Slc50a1, Slc52a2, Slc66a3, Slc68a1, Slc6a2, Slc6a4, Slc6a9, Slc75a1, Slc7a2,
Slc7a6, Slc7a6os, Slc7a8, Slc8a1, Slc8b1, Slc9a1, Slc9a6, Slc9a8, Slc9a9, Slco2b1, Slf1, Slf2, Slfn9, Slirp, Slit3, Slmap, Slu7, Slx1b, Slx4, Slx9, Smad1, Smad2, Smad3, Smad7, Smagp,
Smap1, Smap2, Smarca2, Smarca5, Smarcad1, Smarcal1, Smarcc1, Smarcd3, Smarce1, Smc2, Smc3, Smc4, Smc5, Smchd1, Smco4, Smcr8, Smg5, Smg6, Smg7, Smg9, Smim1, Smim11, Smim12, Smim13, Smim15,
Smim19, Smim26, Smim8, Smn1, Smndc1, Smpd2, Smpd4, Sms, Smtn, Smug1, Smurf1, Smurf2, Smyd4, Smyd5, Snap23, Snap25, Snap29, Snap47, Snap91, Snapc1, Snapc2, Snapc3, Snapc4, Snapc5, Sned1,
Snf8, Snhg11, Snrnp25, Snrnp35, Snrnp40, Snrnp48, Snrpa, Snrpa1, Snrpb2, Snrpc, Snrpd1, Snrpd2, Snrpd3, Snta1, Sntb1, Sntb2, Snu13, Snupn, Snw1, Snx10, Snx11, Snx12, Snx15, Snx16, Snx18,
Snx19, Snx20, Snx25, Snx27, Snx29, Snx30, Snx32, Snx4, Snx7, Snx8, Socs2, Socs3, Socs4, Socs5, Socs6, Soga3, Sorbs1, Sorbs3, Sorcs1, Sord, Sort1, Sos1, Sos2, Sowahc, Sox13,
Sp100, Sp140, Sp4, Spa17, Spaca5, Spaca6, Spag1, Spag7, Sparcl1, Spart, Spast, Spata2, Spata24, Spata7, Spata9, Spcs2, Specc1l, Spen, Spg11, Spg7, Sphk2, Spidr, Spin1, Spindoc, Spire1,
Spns1, Spout1, Sppl3, Spr, Spred1, Spring1, Sprtn, Spry1, Spry2, Spry4, Spryd3, Spryd4, Spryd7, Spsb1, Spsb3, Sptlc1, Sptlc2, Sptssb, Spty2d1, Sqle, Sqor, Srbd1, Srcap, Srd5a1, Srebf2,
Srek1ip1, Srf, Srfbp1, Srgap2, Srgap3, Srgn, Sri, Srp14, Srp19, Srp68, Srp72, Srp9, Srpk1, Srpx, Srr, Srrd, Srrm1, Srrt, Srsf4, Srsf9, Srxn1, Ssbp1, Ssbp2, Ssbp3, Ssbp4,
Ssh2, Ssh3, Ssna1, Sstr2, Ssx1, Ssx2ip, St3gal1, St3gal2, St3gal3, St3gal5, St3gal6, St6gal1, St6galnac4, St6galnac6, St7l, Stab1, Stag1, Stam2, Stambp, Stard3, Stard4, Stard5, Stard6, Stard9, Stat5a,
Stat5b, Stat6, Stau1, Stau2, Stbd1, Steap2, Steap3, Steap4, Steep1, Stim1, Stim2, Stimate, Stk10, Stk11ip, Stk16, Stk17b, Stk3, Stk35, Stk38, Stk38l, Stk4, Stk40, Stmn1, Stmn2, Stmn3,
Stmp1, Stn1, Ston1, Stpg4, Strada, Stradb, Strap, Strip1, Strn, Strn4, Sts, Stub1, Stx16, Stx17, Stx18, Stx2, Stx3, Stx5, Stx6, Stx8, Stxbp2, Stxbp4, Stxbp5, Styx, Styxl1,
Suds3, Sufu, Sugp2, Sugt1, Sulf2, Sumf1, Sumf2, Sun1, Suox, Supt3h, Supt7l, Supv3l1, Surf6, Susd6, Svbp, Svep1, Svil, Svip, Swap70, Swsap1, Swt1, Syce1l, Syce2, Sycp3, Syde1,
Syde2, Sympk, Syn2, Syncrip, Syne3, Syngr1, Syngr2, Synj1, Synj2, Synj2bp, Synm, Sys1, Syt11, Syt13, Syt9, Syvn1, Szrd1, Tab1, Tab2, Tacc2, Taco1, Tacr2, Tada1, Tada2a, Tada2b,
Tada3, Taf11, Taf12, Taf13, Taf1d, Taf2, Taf4b, Taf5, Taf5l1, Taf6, Taf6l, Taf7, Taf8, Tamm41, Tanc1, Tango2, Tango6, Tank, Taok2, Tap1, Tapbpl, Tapt1, Tarbp2, Tars1, Tars3,
Tasor2, Tatdn1, Tatdn2, Tatdn3, Tbc1d1, Tbc1d10a, Tbc1d10b, Tbc1d13, Tbc1d14, Tbc1d15, Tbc1d17, Tbc1d19, Tbc1d2, Tbc1d22a, Tbc1d23, Tbc1d2b, Tbc1d31, Tbc1d32, Tbc1d4, Tbc1d5, Tbc1d8, Tbc1d9, Tbc1d9b, Tbcc, Tbccd1,
Tbcd, Tbcel, Tbck, Tbk1, Tbl1xr1, Tbl2, Tbl3, Tbp, Tbpl1, Tbrg1, Tbx20, Tc2n, Tcaf1, Tcaim, Tceanc2, Tcerg1, Tcf20, Tcf4, Tchp, Tcim, Tcirg1, Tcn2, Tcof1, Tcp11l2, Tcta,
Tctn1, Tdg, Tdp2, Tdrd3, Tdrkh, Tdrp, Tead1, Tec, Tecpr1, Tecpr2, Tedc2, Tefm, Tekt1, Tektip1, Telo2, Tent2, Tent4a, Tent4b, Tent5a, Tent5c, Terf1, Terf2ip, Tesc, Tet2, Tet3,
Tex10, Tex12, Tex2, Tfb2m, Tfcp2, Tfcp2l1, Tfdp1, Tfdp2, Tfe3, Tfeb, Tfg, Tfip11, Tfpi, Tfr2, Tfrc, Tgds, Tgfa, Tgfb3, Tgfbi, Tgfbr1, Tgfbrap1, Tgif1, Tgm3, Tgs1, Thada,
Thap11, Thap2, Thap3, Thap4, Thap7, Thbd, Thbs1, Them6, Thg1l, Thnsl1, Thnsl2, Thoc1, Thoc3, Thoc5, Thoc7, Thop1, Thra, Thrb, Thtpa, Thumpd1, Thumpd2, Thumpd3, Thy1, Tia1, Tial1
